microRNA set: CUCACUG
Species: Arabidopsis thaliana
Database: miEAA, miRBase Seed family mature

microRNAs (2):
ath-miR156a-3p ath-miR156c-3p
